NPTN-IT1
Homo sapiens, Enrichr library lncHUB lncRNA Co-Expression

Set type: genes whose expression correlates most with the named gene across public RNA-seq samples
Resource: https://amp.pharm.mssm.edu/lnchub/

Genes (100):
AGO3 ALMS1 ANKAR ANKRD12 ANKRD36 ANKRD36B ANKRD44 ANKRD61 ARID1B ARID2 ARL17A ASH1L ATAD2B ATRX ATXN3 BAZ2B BDP1 BIRC6 BPTF BTBD18 C11orf65 CCDC192 CHD9 EBLN2 ERCC6L2
GCNT7 GPATCH2L GPR52 HELB HELZ HMBOX1 HYCC2 INO80D JMJD1C KANSL1 KMT2A KMT2C KMT2E LCOR LDHAL6A MBD5 MGA MYSM1 N4BP2L2 NFAT5 NKTR NUTM2G OCLM OR1L6 PHC3
PHIP PIAS1 POU2F1 POU5F2 PRRC2C PRSS48 RC3H1 REL RFX7 SHPRH SMG1 SPATA31G1 SPDYE1 SPDYE16 SPDYE2 SPDYE21 SPDYE2B SPDYE5 SPDYE6 SREK1 STIM2 STRIP1 TAS2R13 TAS2R19 TAS2R3
TAS2R30 TAS2R31 TAS2R4 TAS2R50 TET2 TMPPE TNRC6B TSSK4 TYW5 UBN2 USF3 USP34 VPS13B VPS13C ZBED6 ZBTB37 ZNF207 ZNF236 ZNF292 ZNF460 ZNF484 ZNF782 ZNF808 ZNF81 ZNF852
